Gluconacetobacter diazotrophicus: curated Gene Ontology annotations
Source: UniProt-GOA
Evidence codes: EXP inferred from experiment; IMP mutant phenotype

extracellular region (cellular component, GO:0005576)
- lsdA (Levansucrase): located in, EXP PMID:8704949; located in, EXP PMID:7619044

positive regulation of ammonia assimilation cycle (biological process, GO:2001250)
- glnD (Bifunctional uridylyltransferase/uridylyl-removing enzyme): involved in, IMP PMID:12384297

levansucrase activity (molecular function, GO:0050053)
- lsdA: enables, EXP PMID:15869470; enables, EXP PMID:7619044
